Organism: Rattus norvegicus
Source: Rat Genome Database disease ontology annotations
Evidence codes: ISO sequence orthology

Genes annotated directly (1):
- Acvr2b (activin A receptor type 2B): ISO PMID:21864452; ISO PMID:30622330; ISO PMID:9916847

Disease: Left-Right Axis Malformations
Identifier: DOID:9004205
Parent terms: is a visceral heterotaxy
